GO term: malate dehydrogenase (decarboxylating) (NAD+) activity
Species: Candida albicans SC5314
Database: Gene Ontology annotations
Description: Catalysis of the reaction: (S)-malate + NAD+ = pyruvate + CO2 + NADH.
Identifier: GO:0004471
Synonyms: malate dehydrogenase (oxaloacetate-decarboxylating) activity
Parent terms: is a malic enzyme activity; is a oxidoreductase activity, acting on the CH-OH group of donors, NAD or NADP as acceptor
Aspect: molecular function
Evidence codes: IBA biological aspect of ancestor; IEA electronic annotation

Genes annotated directly (1):
- MAE1 (malate dehydrogenase (oxaloacetate-decarboxylating)): enables, IEA; IBA
